microRNA set: regulation of enamel mineralization (GO:0070173)
Species: Homo sapiens
Database: miEAA, GO Annotations indirect mature

microRNAs (3):
- hsa-miR-215-5p
- hsa-miR-335-5p
- hsa-miR-192-5p
